Organism: Bos taurus
Source: Gene Ontology annotations
Aspect: molecular function
Evidence codes: IBA biological aspect of ancestor; IEA electronic annotation; ISS sequence or structural similarity

Genes annotated directly (1):
- RIMKLB (ribosomal modification protein rimK like family member B): enables, ISS; IBA; IEA

GO term: citrate-L-glutamate ligase activity
Catalysis of the reaction: ATP + citrate + L-glutamate = ADP + phosphate + beta-citryl-L-glutamate.
Identifier: GO:0072591
Parent terms: is a ligase activity, forming carbon-nitrogen bonds
